# GRK1

Organism: Homo sapiens
Source: Harmonizome dataset PhosphoSitePlus Substrates of Kinases
Set type: kinase
Association: substrate-kinase associations from low-throughput or high-throughput phosphoproteomics data
Measurement: association by data aggregation

G protein-coupled receptor kinase 1. This gene encodes a member of the guanine nucleotide-binding protein (G protein)-coupled receptor kinase subfamily of the Ser/Thr protein kinase family. The protein phosphorylates rhodopsin and initiates its deactivation. Defects in GRK1 are known to cause Oguchi disease 2 (also known as stationary night blindness Oguchi type-2). [provided by RefSeq, Jul 2008] (NCBI Entrez Gene Database, 6011)

Genes (4):
- CLDN5 (claudin 5)
- OCLN (occludin)
- OPRK1 (opioid receptor kappa 1)
- RHO (rhodopsin)

Link: http://www.ncbi.nlm.nih.gov/gene/6011
